Organism: Rattus norvegicus
Source: miEAA, miRTarBase mature

microRNAs (1):
rno-miR-1-3p

microRNA set: Gclc
